Cell type: CD4+ T cell, Ectocervix
Species: Homo sapiens
Database: CellMarker 2.0
Cell Ontology: CL:0000624
Papers: Distinct populations of antigen-specific tissue-resident CD8+ T cells in human cervix mucosa. JCI insight 2021 (PMID 34156975)
Tissue: Ectocervix
Condition: normal

Marker genes (2):
- CD3D (CD3 delta subunit of T-cell receptor complex): experiment (PMID 34156975)
- CD4 (CD4 molecule): experiment (PMID 34156975)
